Set: PMC2572865__F1
Species: Homo sapiens
Database: Harmonizome dataset PFOCR Pathway Figure Associations 2023
Description: Hematopoietic niche and bone meet (Pathway Figure Optical Character Recognition, )
Study: PMC2572865
Link: https://pfocr.wikipathways.org/figures/PMC2572865__F1.html
Set type: pathway

Genes (7):
- PTH (parathyroid hormone)
- JAG1 (jagged canonical Notch ligand 1)
- BMPR1A (bone morphogenetic protein receptor type 1A)
- LRP5 (LDL receptor related protein 5)
- BMPR1B (bone morphogenetic protein receptor type 1B)
- PTH1R (parathyroid hormone 1 receptor)
- DKK1 (dickkopf Wnt signaling pathway inhibitor 1)
